Organism: Saccharomyces cerevisiae S288C
Source: Alliance of Genome Resources disease annotations
Evidence codes: IEA electronic annotation

Associated genes (4):
- CTT1 (catalase T): implicated via orthology, IEA based on CAT (Hsa)
- HMX1 (Hmx1p): marker via orthology, IEA based on HMOX1 (Hsa)
- CTA1 (catalase A): implicated via orthology, IEA based on CAT (Hsa)
- SOD1 (superoxide dismutase SOD1): implicated via orthology, IEA based on SOD1 (Hsa)

Further genes annotated to more specific terms (1):
HCS1

Disease: newborn respiratory distress syndrome
A respiratory failure that is characterized by deficiency of the surfactant coating the inner surface of the lungs, by failure of the lungs to expand and contract properly during breathing with resulting collapse, and by the accumulation of a protein-containing film lining the alveoli and their ducts.
Identifier: DOID:12716
Synonyms: NEONATAL RESPIRATORY DISTRESS; Neonatal Respiratory Distress Syndrome; pulmonary hypoperfusion syndrome of newborn; respiratory distress syndrome of newborn
Parent terms: is a respiratory failure; is a lung disease; is a Premature Infant Diseases
Child terms with annotated genes: autosomal recessive distal hereditary motor neuronopathy 1 (1)
